Organism: Mus musculus
Source: MSigDB 2026.2.Mm, Mammalian Phenotype Ontology

Members (26):
- Tulp1 (TUB like protein 1)
- Pde6a (phosphodiesterase 6A, cGMP-specific, rod, alpha)
- Syne2 (spectrin repeat containing, nuclear envelope 2)
- Agpat3 (1-acylglycerol-3-phosphate O-acyltransferase 3)
- Prph2 (peripherin 2)
- Rpe65 (retinal pigment epithelium 65)
- Pfdn5 (prefoldin 5)
- Ush2a (usherin)
- Crx (cone-rod homeobox)
- Stra6 (stimulated by retinoic acid gene 6)
- Cep78 (centrosomal protein 78)
- Asrgl1 (asparaginase like 1)
- Atp1b2 (ATPase, Na+/K+ transporting, beta 2 polypeptide)
- Ppargc1a (peroxisome proliferative activated receptor, gamma, coactivator 1 alpha)
- Lca5 (Leber congenital amaurosis 5 (human))
- Rpgrip1 (retinitis pigmentosa GTPase regulator interacting protein 1)
- Rs1 (retinoschisis (X-linked, juvenile) 1 (human))
- Lamb2 (laminin, beta 2)
- Kcnv2 (potassium channel, subfamily V, member 2)
- Cln8 (CLN8 transmembrane ER and ERGIC protein)
- Rp1 (retinitis pigmentosa 1 (human))
- Irs2 (insulin receptor substrate 2)
- Oat (ornithine aminotransferase)
- Crb1 (crumbs family member 1, photoreceptor morphogenesis associated)
- Kcnb1 (potassium voltage gated channel, Shab-related subfamily, member 1)
- Mtnr1a (melatonin receptor 1A)

Gene set: MP_SHORT_PHOTORECEPTOR_INNER_SEGMENT
decreased length of the photoreceptor region which contains the machinery of the cell (mitochondria, golgi, endoplasmic reticulum, etc) and where opsin molecules are assembled and passed to be part of the outer segment region
Exact source: MP:0008582
